# MAFK human tf ARCHS4 coexpression

Organism: Homo sapiens
Source: Enrichr library ARCHS4 TFs Coexp
Set type: genes whose expression correlates most with the named gene across public RNA-seq samples
Resource: http://amp.pharm.mssm.edu/archs4

Genes (299):
ABCC1, ABCD1, ACADVL, ACTN4, ADAM15, AGRN, AKT1, AKT1S1, ANAPC2, ANKRD52, ANXA11, AP5Z1, APH1A, ARFGAP1, ARHGAP23, ARHGDIA, ARHGEF18, ARHGEF2, ATG2A, ATP13A1, ATXN2L, ATXN7L3, AXIN1, BAG6, BCAR1,
BCL3, BCL9L, BLTP2, BOP1, BSG, BTBD2, CAPN15, CAPNS1, CD151, CDC42EP1, CEBPB, CENPB, CEP170B, CH507-42P11.8, CHMP4B, CIC, CLASRP, CLCN7, CLPTM1, CLPTM1L, CLUH, CNOT12, CORO1B, CPSF1, CPTP,
CSNK1D, CSNK1G2, CTDSP1, DAPK3, DHX38, DLST, DNAJC5, DNASE1L1, DNM2, DOT1L, DPP7, DUS1L, DVL1, EHBP1L1, EIF3B, EIF4G1, EML3, EPN1, EPS8L2, ERF, ERGIC1, ESRRA, FASTK, FBRS, FBRSL1,
FBXW5, FGFRL1, FHOD1, FLII, FLNA, FOSL2, FSTL3, FURIN, FZR1, GAA, GAK, GALNT2, GANAB, GCN1, GNB2, GRAMD4, GRINA, GRN, HDAC10, HDGF, HGS, HNRNPL, HNRNPUL2-BSCL2, HSF1, IER3,
INF2, INO80E, INPPL1, IRAK1, IRF2BP1, ITPR3, ITPRIP, KDM5C, KHNYN, KIAA2013, KIF1C, KIFC3, KLF13, KLF16, KMT2B, LAMA5, LAMP1, LASP1, LEMD2, LENG8, LMF2, LMNA, LRFN4, LRP10, LRP5,
LTBP3, LZTS2, MAFG, MAN2C1, MAP2K2, MAP3K11, MAP3K6, MAP7D1, MAPK8IP3, MAPKAPK2, MED15, MEF2D, METRNL, MGAT1, MGAT4B, MICALL2, MINK1, MLLT6, MOGS, MPRIP, MYH9, MYO1C, MYO9B, NACC1, NCOR2,
NDOR1, NDST1, NELFB, NEURL4, NFE2L1, NFKB2, NIBAN2, NOP9, NPLOC4, NUCB1, OGDH, OGFR, OPLAH, OSBPL5, P4HB, PCNX3, PDXK, PGAP6, PIEZO1, PIM3, PITPNM1, PKD1P1, PKN1, PLEC, PLEKHM2,
PLOD3, PLXNB2, PLXND1, PNPLA2, PNPLA6, POLG, POLRMT, POR, PPAN-P2RY11, PPARD, PPP1R12C, PPP1R9B, PPP6R1, PRKACA, PRKCSH, PRRC2A, PTBP1, PTGES2, PTPA, PTPN23, PVR, RAB1B, RAB35, RAB5C, RABL6,
RAI1, RAPGEF1, RELA, REPIN1, REXO1, RHOT2, RNPEPL1, RP11-1212A22.1, RP11-958N24.1, RPS6KA4, RPTOR, RUSF1, RXRA, SACK1H, SART1, SBF1, SBNO2, SCAF1, SCRIB, SCYL1, SDF4, SEC16A, SEMA3B, SENP3, SEPTIN9,
SETD1A, SF1, SH3BP5L, SH3GLB2, SIK1, SIN3B, SLC12A7, SLC16A3, SLC2A4RG, SLC38A10, SLC39A7, SLC4A2, SLC52A2, SLC7A5, SMG5, SMTN, SNRNP70, SQSTM1, SRC, SREBF1, SRF, SSH3, STRN4, SUN2, SUPT5H,
SUPT6H, SYDE1, SYMPK, SZRD1, TAF1C, TAOK2, TBC1D9B, TEKTIP1, TFE3, TGFB1, TICAM1, TLE5, TLN1, TMEM250, TMEM259, TNIP1, TNK2, TNRC18, TOM1, TOR4A, TPCN1, TPD52L2, TRAF7, TRIM25, TRIM8,
TRIP10, U2AF2, UBALD1, ULK1, UPF1, USF2, USP19, USP36, WDR1, WDR81, XAB2, YKT6, ZBTB7B, ZC3H7B, ZDHHC5, ZDHHC7, ZDHHC8, ZMIZ2, ZNF316, ZNF598, ZNF787, ZNF865, ZSWIM8, ZYX
